Machado-Joseph disease type 2
Homo sapiens, Orphanet rare diseases and associated genes

Machado-Joseph disease type 2 is a subtype of Machado-Joseph disease (SCA3/MJD) with intermediate severity characterized by an intermediate age of onset, cerebellar ataxia and external progressive ophthalmoplegia, with variable pyramidal and extrapyramidal signs.

Identifier: ORPHA:276241
Parent terms: is a Spinocerebellar ataxia type 3

Associated genes (1):
- ATXN3 (ataxin 3): disease-causing germline mutation(s)
